Transcription factor: ZNF599 (zinc finger protein 599)
Species: Homo sapiens
Database: ChEA3 tissue library, skin
Content: genes co-expressed with the factor in samples of this tissue

Co-expressed genes (300):
FAM221A, RP5-1000K24.2, NPFFR1, ZFP14, ZNF665, GEMIN6, GABPB2, ETFBKMT, AK7, CTRC, ZNF345, SAG, PRR19, PPP5D1P, FAM153B, ZNF677, TCF23, NCMAP, OR51E2, ZNF556, CA5A, FRRS1L, KIR3DX1, FCAR, PSPN,
TM2D1, DZANK1, ZNF829, NLRP12, MPIG6B, ZNF382, FAM74A4, ADH4, ART4, TRIM58, HAMP, MOBP, CCDC198, BCL2L15, CD300LG, CDC20B, MORN3, CEACAM22P, FFAR4, PTCHD1, CLNK, CHRNA7, PSMG4, CRX, PLEKHD1,
EIF4E, RP11-307A17.2, HDIP1, CFAP68, LDHAL6CP, AC073065.3, CFAP92, CYP1A2, ACBD7, DGKB, ZKSCAN3, KIF6, UNC13C, BEND2, RP11-44F14.1, WBP2NL, AP006285.1, AP006285.2, MYT1L, MTFMT, AGXT, KLB, RP11-15G8.1, ZNF169, ZNF785,
MANSC1, TSLIG3C, RIMS2, SLC71A3P, CTC-281F24.3, CIBAR1P2, TERB1, TMEM78, ZNF660, LINC02898, YWHAQP5, CATSPERG, SMIM14, CTD-2026D20.3, SLC26A8, UBE2B, CA13, ZNF713, TMEM213, SLC36A2, BET1, ATP1A4, SLC28A2, C5AR2, SLC25A30,
RP11-586D19.1, ABHD1, SCIMP, LRRC74B, SPATA6L, MEFV, TRIM73, PPIL3, MRPS17P1, MSANTD1, AC110926.4, RORB, CYP17A1, ZNF774, PDE4C, AC005251.3, PDCD6IPP2, EYS, ZIM3, TMBIM4, SLC47A1, FAM153A, DUSP19, PTGES3L, TTC16,
HTRA4, NUGGC, RP1-274L7.4, CTD-2521M24.4, C2orf92, TMEM220, WDR31, GRM6, TECRL, STRC, SPIB, ZBTB8B, SPAG16, KCNV1, C2orf81, SUMO1, ZNF383, ASB18, TMC2, GLB1L3, ZBTB25, RABL2B, TPTE2P2, LGSN, ZNF793,
TOGARAM2, CTCFL, FAM186A, SCN3B, FAM227A, MPLKIP, HCAR1, PSMD5, RGR, SVOP, LRIG2, SPMIP5, RP11-77H9.1, COL28A1, THUMPD1, SPCS1, ZNG1F, CNTD1, SCAI, RP1-278E11.3, C1orf56, ZNF674, RP11-809N15.3, GLIPR1L2, LIX1,
TRPV1, EFCAB6, MYB, ABCC13, RP11-1016B18.1, LRRC57, IQCF3, IZUMO2, RP11-566K19.12, TRA2A, LILRA2, AC016712.1, EXD1, RPS6P20, RAD9B, RP11-290L7.5, LINC03042, FAM9C, POU5F1B, AS3MT, PRR27, SV2C, USHBP1, ABHD18, AC156455.2,
LSM8, ZNF726, ZNF154, RAB21, RPL23, CDH7, EFCAB3, ZNF554, NKAP, TLR10, CYP3A43, SULT2A1, PMCHL1, LILRA6, SNIP1, DFFB, KCNA7, RP11-58E21.1, WNT9B, OLA1P2, ZNF540, ZNF548, ZBTB8A, NEK5, RFFL,
ZNF385C, ASB4, SRRM1, GABARAPL2, XKR9, NEIL2, KCNG4, ANKRD62, KBTBD12, SLC60A2, POLN, MCF2L2, SRP19, KLHL26, TMPRSS12, GALR1, PDZD7, PKD1L2, MYLK4, RASGRP3, MTHFD2L, RP11-286N22.8, NME7, ACADL, SCD5,
KCNE1, HNRNPH1, CREG2, LCLAT1, ATP1B4, NACA4P, CHST6, ZNF716, LUZP2, CCL28, SLC11A1, ZC2HC1A, CTB-134H23.3, PCDHGA8, AGBL4, TFAP2C, GABRG3, BCO2, FAM9B, FUT2BP, F2RL3, MTND2P28, CRPPA, CCDC144CP, ZNF772,
LYRM7, IYD, FBXO24, ANKRD30B, SRGAP2C, OR11A1, AC005281.1, ACKR2, ZFAND6, RP11-153M7.3, RNF212, AK9, UVSSA, NDUFA5, SYT5, ACSM2B, TMEM116, RPS6KA5, SYCP1, SLC19A4P, NXNL2, TBL1XR1, TVP23C, CCDC62, SSTR2
